GO term: extrinsic apoptotic signaling pathway in absence of ligand
Species: Rattus norvegicus
Database: Gene Ontology annotations
Description: The series of molecular signals in which a signal is conveyed from the cell surface to trigger the apoptotic death of a cell. The pathway starts with withdrawal of a ligand from a cell surface receptor, and ends when the execution phase of apoptosis is triggered.
Identifier: GO:0097192
Synonyms: extrinsic apoptotic signalling pathway in absence of ligand
Parent terms: is a signal transduction in absence of ligand; is a extrinsic apoptotic signaling pathway
Aspect: biological process
Evidence codes: IBA biological aspect of ancestor; IEA electronic annotation; ISO sequence orthology; ISS sequence or structural similarity

Genes annotated directly (9):
- Erbb3 (erb-b2 receptor tyrosine kinase 3): involved in, ISO
- Gsk3a (glycogen synthase kinase 3 alpha): involved in, ISS; ISO
- Bcl2l10 (Bcl2-like 10): involved in, IBA
- Bok (BCL2 family apoptosis regulator BOK): involved in, IBA
- Moap1 (modulator of apoptosis 1): involved in, ISO
- Gsk3b (glycogen synthase kinase 3 beta): involved in, ISS; ISO
- Mcl1 (MCL1 apoptosis regulator, BCL2 family member): involved in, ISS; IBA; ISO
- Itgav (integrin subunit alpha V): involved in, IEA; ISO
- Bcl2a1 (BCL2-related protein A1): involved in, IBA

Genes annotated directly: acts upstream of or within, ISO (20):
Bad, Bag3, Bak1, Bcl2l11, Eya2, Fadd, Fas, Foxo3, Igf1, Il1a, Il1b, Il2, Il3, Il4, Itm2b, Kitlg, Lcn2, Mknk1, Mknk2, Ngf

Genes annotated directly: acts upstream of or within, ISO | involved in, IBA (5):
Bax, Bcl2, Bcl2l1, Bcl2l2, Casp2
